# spastic cerebral palsy

Organism: Caenorhabditis elegans
Source: Alliance of Genome Resources disease annotations
Evidence codes: IMP mutant phenotype

A cerebral palsy that is caused by damage in the outer layer of the brain, the cerebral cortex, which results in increased tone, or tension, in a muscle causing abnormal movements.

Associated genes (1):
- unc-25 (Glutamate decarboxylase;Glutamate decarboxylase 1): implicated, IMP PMID:15254012

Further genes annotated to more specific terms (5):
- add-1 (Adducin-related protein 1;Class II aldolase/adducin N-terminal domain-containing protein)
- add-2 (Adducin-related protein 2;Class II aldolase/adducin N-terminal domain-containing protein)
- epg-6 (Ectopic P granules protein 6)
- sec-31 (WD_REPEATS_REGION domain-containing protein)
- vab-19 (ANK_REP_REGION domain-containing protein)

Identifier: DOID:0050669
Synonyms: spastic cerebral palsies
Parent terms: is a cerebral palsy
Child terms with annotated genes: spastic quadriplegic cerebral palsy (5)
